monooxygenase activity
Homo sapiens, Harmonizome dataset GO Molecular Function Annotations 2015

Catalysis of the incorporation of one atom from molecular oxygen into a compound and the reduction of the other atom of oxygen to water. (Gene Ontology, GO_0004497)

Link: http://amigo.geneontology.org/amigo/term/GO:0004497
Set type: molecular function

Genes (93):
- CH25H (cholesterol 25-hydroxylase)
- TBXAS1 (thromboxane A synthase 1)
- FMO4 (flavin containing dimethylaniline monoxygenase 4)
- CYP27C1 (cytochrome P450 family 27 subfamily C member 1)
- CYP2B6 (cytochrome P450 family 2 subfamily B member 6)
- CYP20A1 (cytochrome P450 family 20 subfamily A member 1)
- AKR1C3 (aldo-keto reductase family 1 member C3)
- CYP1A2 (cytochrome P450 family 1 subfamily A member 2)
- CYP2A13 (cytochrome P450 family 2 subfamily A member 13)
- CYP2D6 (cytochrome P450 family 2 subfamily D member 6 (gene/pseudogene))
- NOS3 (nitric oxide synthase 3)
- PCBD1 (pterin-4 alpha-carbinolamine dehydratase 1)
- MICAL2 (microtubule associated monooxygenase, calponin and LIM domain containing 2)
- CYP2E1 (cytochrome P450 family 2 subfamily E member 1)
- CYP4F2 (cytochrome P450 family 4 subfamily F member 2)
- CYP4F11 (cytochrome P450 family 4 subfamily F member 11)
- CYP26C1 (cytochrome P450 family 26 subfamily C member 1)
- FMO2 (flavin containing dimethylaniline monoxygenase 2)
- KMO (kynurenine 3-monooxygenase)
- PAH (phenylalanine hydroxylase)
- TYRP1 (tyrosinase related protein 1)
- BCO1 (beta-carotene oxygenase 1)
- TH (tyrosine hydroxylase)
- CYP4F12 (cytochrome P450 family 4 subfamily F member 12)
- DOHH (deoxyhypusine hydroxylase)
- CYP3A43 (cytochrome P450 family 3 subfamily A member 43)
- CYP26A1 (cytochrome P450 family 26 subfamily A member 1)
- CYP27A1 (cytochrome P450 family 27 subfamily A member 1)
- CYP2U1 (cytochrome P450 family 2 subfamily U member 1)
- CYP2C19 (cytochrome P450 family 2 subfamily C member 19)
- CYP4F3 (cytochrome P450 family 4 subfamily F member 3)
- CYP19A1 (cytochrome P450 family 19 subfamily A member 1)
- TYR (tyrosinase)
- CYP4Z1 (cytochrome P450 family 4 subfamily Z member 1)
- CYP4F22 (cytochrome P450 family 4 subfamily F member 22)
- CYP2C9 (cytochrome P450 family 2 subfamily C member 9)
- FMO1 (flavin containing dimethylaniline monoxygenase 1)
- FMO5 (flavin containing dimethylaniline monoxygenase 5)
- MTRR (5-methyltetrahydrofolate-homocysteine methyltransferase reductase)
- NDOR1 (NADPH dependent diflavin oxidoreductase 1)
- NOS2 (nitric oxide synthase 2)
- CYP4A11 (cytochrome P450 family 4 subfamily A member 11)
- CYP7B1 (cytochrome P450 family 7 subfamily B member 1)
- CYP11B2 (cytochrome P450 family 11 subfamily B member 2)
- CYP39A1 (cytochrome P450 family 39 subfamily A member 1)
- CYP8B1 (cytochrome P450 family 8 subfamily B member 1)
- CYP3A4 (cytochrome P450 family 3 subfamily A member 4)
- SQLE (squalene epoxidase)
- CYP1A1 (cytochrome P450 family 1 subfamily A member 1)
- CYP21A2 (cytochrome P450 family 21 subfamily A member 2)
- CYP26B1 (cytochrome P450 family 26 subfamily B member 1)
- NOS1 (nitric oxide synthase 1)
- CYP4A22 (cytochrome P450 family 4 subfamily A member 22)
- CYP24A1 (cytochrome P450 family 24 subfamily A member 1)
- MICAL1 (microtubule associated monooxygenase, calponin and LIM domain containing 1)
- CYP4V2 (cytochrome P450 family 4 subfamily V member 2)
- CYP2F1 (cytochrome P450 family 2 subfamily F member 1)
- MOXD1 (monooxygenase DBH like 1)
- CYP3A5 (cytochrome P450 family 3 subfamily A member 5)
- CYP2W1 (cytochrome P450 family 2 subfamily W member 1)
- CYP4X1 (cytochrome P450 family 4 subfamily X member 1)
- CYP4F8 (cytochrome P450 family 4 subfamily F member 8)
- CYP4B1 (cytochrome P450 family 4 subfamily B member 1)
- AKR1C2 (aldo-keto reductase family 1 member C2)
- PTGIS (prostaglandin I2 synthase)
- FMO3 (flavin containing dimethylaniline monoxygenase 3)
- CYP2J2 (cytochrome P450 family 2 subfamily J member 2)
- CYP2A6 (cytochrome P450 family 2 subfamily A member 6)
- CYP46A1 (cytochrome P450 family 46 subfamily A member 1)
- TPH2 (tryptophan hydroxylase 2)
- AKR1C1 (aldo-keto reductase family 1 member C1)
- COQ6 (coenzyme Q6, monooxygenase)
- CYP2C18 (cytochrome P450 family 2 subfamily C member 18)
- TPH1 (tryptophan hydroxylase 1)
- CYP3A7 (cytochrome P450 family 3 subfamily A member 7)
- CYP27B1 (cytochrome P450 family 27 subfamily B member 1)
- CYP11B1 (cytochrome P450 family 11 subfamily B member 1)
- CYP2S1 (cytochrome P450 family 2 subfamily S member 1)
- MSMO1 (methylsterol monooxygenase 1)
- MICAL3 (microtubule associated monooxygenase, calponin and LIM domain containing 3)
- NLRP11 (NLR family pyrin domain containing 11)
- CYP2R1 (cytochrome P450 family 2 subfamily R member 1)
- PAM (peptidylglycine alpha-amidating monooxygenase)
- DBH (dopamine beta-hydroxylase)
- CYP2A7 (cytochrome P450 family 2 subfamily A member 7)
- PCBD2 (pterin-4 alpha-carbinolamine dehydratase 2)
- CYP51A1 (cytochrome P450 family 51 subfamily A member 1)
- CYP11A1 (cytochrome P450 family 11 subfamily A member 1)
- CYP7A1 (cytochrome P450 family 7 subfamily A member 1)
- CYP2C8 (cytochrome P450 family 2 subfamily C member 8)
- CYP1B1 (cytochrome P450 family 1 subfamily B member 1)
- CYP17A1 (cytochrome P450 family 17 subfamily A member 1)
- AGMO (alkylglycerol monooxygenase)
